Organism: Xenopus tropicalis
Source: Gene Ontology annotations
Aspect: biological process
Evidence codes: ISS sequence or structural similarity

Genes annotated directly (1):
- slc7a6 (solute carrier family 7 (amino acid transporter light chain, y+L system), member 6): acts upstream of or within, ISS

GO term: glycine betaine transport
The directed movement of glycine betaine, N-trimethylglycine, into, out of or within a cell, or between cells, by means of some agent such as a transporter or pore.
Identifier: GO:0031460
Synonyms: N-trimethylglycine transport
Parent terms: is a amino-acid betaine transport
